Gene list: phosphotyrosine residue binding
Species: Homo sapiens
Database: Harmonizome dataset GO Molecular Function Annotations 2023
Description: Interacting selectively and non-covalently with a phosphorylated tyrosine residue within a protein. (Gene Ontology, GO_0001784)
Link: http://amigo.geneontology.org/amigo/term/GO:0001784
Set type: molecular function
Association: gene-molecular function associations from curated gene annotations
Measurement: association by literature curation

Genes (40):
- CBLC (Cbl proto-oncogene C)
- SHC1 (SHC adaptor protein 1)
- NCK2 (NCK adaptor protein 2)
- BCAR3 (BCAR3 adaptor protein, NSP family member)
- CRK (CRK proto-oncogene, adaptor protein)
- ZAP70 (zeta chain of T cell receptor associated protein kinase 70)
- PLCG2 (phospholipase C gamma 2)
- PIK3R2 (phosphoinositide-3-kinase regulatory subunit 2)
- PTPN11 (protein tyrosine phosphatase non-receptor type 11)
- YES1 (YES proto-oncogene 1, Src family tyrosine kinase)
- SHE (Src homology 2 domain containing E)
- RASA1 (RAS p21 protein activator 1)
- SHB (SH2 domain containing adaptor protein B)
- PFN1 (profilin 1)
- SYK (spleen associated tyrosine kinase)
- PTPN5 (protein tyrosine phosphatase non-receptor type 5)
- CRKL (CRK like proto-oncogene, adaptor protein)
- LDLRAP1 (low density lipoprotein receptor adaptor protein 1)
- IRS1 (insulin receptor substrate 1)
- ABL1 (ABL proto-oncogene 1, non-receptor tyrosine kinase)
- LCK (LCK proto-oncogene, Src family tyrosine kinase)
- SHD (Src homology 2 domain containing transforming protein D)
- SLA (Src like adaptor)
- VAV1 (vav guanine nucleotide exchange factor 1)
- GRB2 (growth factor receptor bound protein 2)
- HCK (HCK proto-oncogene, Src family tyrosine kinase)
- ABL2 (ABL proto-oncogene 2, non-receptor tyrosine kinase)
- UXT (ubiquitously expressed prefoldin like chaperone)
- SHF (Src homology 2 domain containing F)
- PIK3R1 (phosphoinositide-3-kinase regulatory subunit 1)
- VAV2 (vav guanine nucleotide exchange factor 2)
- SH3BP2 (SH3 domain binding protein 2)
- PIK3R3 (phosphoinositide-3-kinase regulatory subunit 3)
- FGR (FGR proto-oncogene, Src family tyrosine kinase)
- GRAP2 (GRB2 related adaptor protein 2)
- PTPN6 (protein tyrosine phosphatase non-receptor type 6)
- SHC3 (SHC adaptor protein 3)
- GRAP (GRB2 related adaptor protein)
- SAMSN1 (SAM domain, SH3 domain and nuclear localization signals 1)
- PTPN3 (protein tyrosine phosphatase non-receptor type 3)
